Organism: Mus musculus
Source: miEAA, GO Annotations indirect mature

microRNAs (88):
- mmu-miR-466c-3p
- mmu-miR-669h-3p
- mmu-miR-669i
- mmu-miR-541-5p
- mmu-miR-669k-3p
- mmu-miR-466f-5p
- mmu-miR-466o-3p
- mmu-miR-669m-5p
- mmu-miR-214-3p
- mmu-miR-20a-5p
- mmu-miR-133a-3p
- mmu-miR-326-3p
- mmu-miR-466d-3p
- mmu-miR-3473a
- mmu-miR-216a-5p
- mmu-miR-448-3p
- mmu-miR-467g
- mmu-miR-696
- mmu-miR-466h-5p
- mmu-miR-26b-5p
- mmu-miR-335-3p
- mmu-miR-3064-5p
- mmu-miR-152-3p
- mmu-miR-466a-3p
- mmu-miR-675-3p
- mmu-miR-185-5p
- mmu-miR-410-3p
- mmu-miR-466e-3p
- mmu-miR-511-3p
- mmu-miR-7b-5p
- mmu-miR-217-5p
- mmu-miR-21a-5p
- mmu-miR-148a-3p
- mmu-miR-19a-3p
- mmu-miR-149-5p
- mmu-miR-1a-3p
- mmu-miR-297b-3p
- mmu-miR-3076-3p
- mmu-miR-19b-3p
- mmu-let-7b-5p
- mmu-miR-205-5p
- mmu-miR-1192
- mmu-miR-204-5p
- mmu-miR-669f-3p
- mmu-miR-466q
- mmu-miR-3065-5p
- mmu-miR-495-3p
- mmu-miR-298-5p
- mmu-miR-568
- mmu-miR-666-3p
- mmu-miR-466b-3p
- mmu-miR-669j
- mmu-miR-324-3p
- mmu-miR-494-3p
- mmu-miR-124-3p
- mmu-miR-18a-5p
- mmu-miR-466m-5p
- mmu-miR-26a-5p
- mmu-miR-144-3p
- mmu-miR-882
- mmu-miR-301b-3p
- mmu-miR-486a-5p
- mmu-miR-758-3p
- mmu-miR-760-3p
- mmu-miR-377-3p
- mmu-miR-330-5p
- mmu-miR-3085-3p
- mmu-miR-340-5p
- mmu-miR-466j
- mmu-miR-452-3p
- mmu-miR-499-5p
- mmu-miR-9-5p
- mmu-miR-30e-5p
- mmu-miR-1b-5p
- mmu-miR-374b-5p
- mmu-miR-466m-3p
- mmu-miR-466p-3p
- mmu-miR-687
- mmu-miR-301a-3p
- mmu-miR-344d-3p
- mmu-miR-369-3p
- mmu-miR-23a-5p
- mmu-miR-17-5p
- mmu-miR-365-3p
- mmu-miR-466h-3p
- mmu-miR-709
- mmu-miR-362-5p
- mmu-miR-344e-3p

microRNA set: dendritic spine morphogenesis (GO:0060997)
